# orofaciodigital syndrome

Organism: Homo sapiens
Source: Alliance of Genome Resources disease annotations
Evidence codes: IAGP association of genotype and phenotype; IEA electronic annotation

A syndrome that is characterized by malformations of the face, oral cavity, and digits.

Associated genes (3):
- KIAA0753 (KIAA0753): implicated, IAGP
- TMEM231 (transmembrane protein 231): implicated via orthology, IEA based on tmem-231 (Cel)
- ZRSR2 (zinc finger CCCH-type, RNA binding motif and serine/arginine rich 2): implicated, IAGP

Further genes annotated to more specific terms (12):
- NEK1 (NIMA related kinase 1)
- C2CD3 (C2 domain containing 3 centriole elongation regulator)
- RAB34 (RAB34, member RAS oncogene family)
- SCNM1 (sodium channel modifier 1)
- TCTN3 (tectonic family member 3)
- OFD1 (OFD1 centriole and centriolar satellite protein)
- CPLANE1 (ciliogenesis and planar polarity effector complex subunit 1)
- TMEM107 (transmembrane protein 107)
- TBC1D32 (TBC1 domain family member 32)
- DDX59 (DEAD-box helicase 59)
- INTU (inturned planar cell polarity protein)
- IFT57 (intraflagellar transport 57)

Identifier: DOID:4501
Synonyms: dysplasia linguofacialis; Gorlin Psaume syndrome; oral-facial-digital syndrome; orodigitofacial dysostosis; orodigitofacial syndrome; oro-facio-digital syndrome
Parent terms: is a dysostosis; is a syndrome; is a Sex Chromosome Disorders; is a Multiple Abnormalities; is a Craniofacial Abnormalities
Child terms with annotated genes: orofaciodigital syndrome I (1); orofaciodigital syndrome IV (1); orofaciodigital syndrome V (1); Joubert syndrome with orofaciodigital defect (1); orofaciodigital syndrome IX (1); orofaciodigital syndrome XIV (1); orofaciodigital syndrome II (1); orofaciodigital syndrome XIX (1); orofaciodigital syndrome XVIII (1); orofaciodigital syndrome XX (1); orofaciodigital syndrome XVI (1); orofaciodigital syndrome XVII (1)
